thiamine binding
Candidozyma auris, Gene Ontology annotations

Binding to thiamine (vitamin B1), a water soluble vitamin present in fresh vegetables and meats, especially liver.

Identifier: GO:0030975
Synonyms: thiamin binding; vitamin B1 binding
Parent terms: is a vitamin binding; is a cation binding; is a alcohol binding; is a heterocyclic compound binding; is a sulfur compound binding
Aspect: molecular function
Evidence codes: IEA electronic annotation

Genes annotated directly (1):
- B9J08_000668: enables, IEA
